Organism: Mus musculus
Source: miEAA, GO Annotations mature

microRNAs (1):
- mmu-miR-21a-5p

microRNA set: positive regulation of cell projection organization (GO:0031346)
